GO term: protein kinase A catalytic subunit binding
Species: Danio rerio
Database: Gene Ontology annotations
Description: Binding to one or both of the catalytic subunits of protein kinase A.
Identifier: GO:0034236
Synonyms: PKA catalytic subunit binding
Parent terms: is a protein kinase binding; is a protein kinase A binding
Aspect: molecular function
Evidence codes: IBA biological aspect of ancestor; ISS sequence or structural similarity

Genes annotated directly (4):
- prkar2aa (protein kinase, cAMP-dependent, regulatory, type II, alpha A): enables, IBA
- prkar2b (protein kinase, cAMP-dependent, regulatory, type II, beta): enables, IBA
- smo (smoothened, frizzled class receptor): enables, ISS
- prkar1aa (protein kinase, cAMP-dependent, regulatory, type I, alpha (tissue specific extinguisher 1) a): enables, IBA
